Organism: Mus musculus
Source: Alliance of Genome Resources disease annotations
Evidence codes: IEA electronic annotation; TAS traceable author statement

Associated genes (1):
- Hnf1a (HNF1 homeobox A): implicated via orthology, IEA based on HNF1A (Hsa) | implicated, TAS (Hnf1a<tm1.1Ylee>) PMID:9566924

Disease: maturity-onset diabetes of the young type 3
A maturity-onset diabetes of the young that has material basis in mutation in the HNF1A gene on chromosome 12q24.31.
Identifier: DOID:0111102
Synonyms: MODY3; MODY, Type 3
Parent terms: is a maturity-onset diabetes of the young
